Organism: Homo sapiens
Source: DGIdb

Targets (29):
- PLK1 (polo like kinase 1): DTC
- CYP1A1 (cytochrome P450 family 1 subfamily A member 1): NCI
- TPSD1 (tryptase delta 1): NCI
- NR1I2 (nuclear receptor subfamily 1 group I member 2): PharmGKB
- ALOX15 (arachidonate 15-lipoxygenase): DTC
- PHOSPHO1 (phosphoethanolamine/phosphocholine phosphatase 1): DTC
- EHMT2 (euchromatic histone lysine methyltransferase 2): DTC
- ATP4A (ATPase H+/K+ transporting subunit alpha): inhibitor; ChEMBL, TEND, TTD, TdgClinicalTrial
- RAB9A (RAB9A, member RAS oncogene family): DTC
- SLC22A6 (solute carrier family 22 member 6): PharmGKB
- ATP4B (ATPase H+/K+ transporting subunit beta): inhibitor; ChEMBL
- MAPT (microtubule associated protein tau): DTC
- RGS4 (regulator of G protein signaling 4): DTC
- CYP1A2 (cytochrome P450 family 1 subfamily A member 2): PharmGKB
- CYP3A4 (cytochrome P450 family 3 subfamily A member 4): DTC
- SLCO1B1 (solute carrier organic anion transporter family member 1B1): PharmGKB
- ABCB1 (ATP binding cassette subfamily B member 1): PharmGKB
- CYP2D6 (cytochrome P450 family 2 subfamily D member 6 (gene/pseudogene)): DTC
- IL1B (interleukin 1 beta): NCI
- CXCL8 (C-X-C motif chemokine ligand 8): NCI
- NFE2L2 (NFE2 like bZIP transcription factor 2): DTC
- VDR (vitamin D receptor): DTC
- BAZ2B (bromodomain adjacent to zinc finger domain 2B): DTC
- CYP3A5 (cytochrome P450 family 3 subfamily A member 5): PharmGKB
- GSR (glutathione-disulfide reductase): NCI
- SLC22A8 (solute carrier family 22 member 8): PharmGKB
- CYP2C19 (cytochrome P450 family 2 subfamily C member 19): DTC, FDA, PharmGKB
- NPC1 (NPC intracellular cholesterol transporter 1): DTC
- KDM4E (lysine demethylase 4E): DTC

Compound: LANSOPRAZOLE
